Organism: Homo sapiens
Source: Harmonizome
curated annotations of genes with biological processes

regulation of synaptic vesicle recycling: CDK5, GRIPAP1, LRRK2, PLAA, ROCK1, SNCA
  Any process that modulates the frequency, rate or extent of synaptic vesicle recycling. (Gene Ontology, GO_1903421)
regulation of metalloendopeptidase activity: PRG2, RECK, STAT3, TIMP3
compartment pattern specification: PBX3
  The regionalization process in which embryonic segments are divided into compartments that will result in differences in cell differentiation. (Gene Ontology, GO_0007386)
thymidine catabolic process: DPYD
  The chemical reactions and pathways resulting in the breakdown of thymidine, deoxyribosylthymine thymine 2-deoxyriboside, a deoxynucleoside very widely distributed but occurring almost entirely as phosphoric esters in deoxynucleotides and deoxyribonucleic acid, DNA. (Gene Ontology, GO_0006214)
nucleoside catabolic process: DERA, NUDT1, UPB1
  The chemical reactions and pathways resulting in the breakdown of any one of a family of organic molecules consisting of a purine or pyrimidine base covalently bonded to a sugar ribose (a ribonucleoside) or deoxyribose (a deoxyribonucleoside). (Gene Ontology, GO_0009164)
regulation of antifungal innate immune response: FAM3A, PLA2G5, SPI1, TRIM62, USP15
response to singlet oxygen: FYN
mitochondrial seryl-tRNA aminoacylation: SARS2
zygotic genome activation: NR5A2
detection of oxidative stress: ADIPOQ
  The series of events in which a stimulus indicating oxidative stress is received and converted into a molecular signal. (Gene Ontology, GO_0070994)
peptidyl-aspartic acid modification: NAA20, NAA80
  The modification of peptidyl-aspartic acid. (Gene Ontology, GO_0018197)
L-valine biosynthetic process: BCAT1, BCAT2, HACL2
metanephric interstitial fibroblast differentiation: OSR1
positive regulation of mononuclear cell proliferation: CSF1, FGF10, IL12A, IL12B, ZNF335
  Any process that activates or increases the frequency, rate or extent of mononuclear cell proliferation. (Gene Ontology, GO_0032946)
flavin-containing compound catabolic process: VCP
triglyceride mobilization: APOB, LPIN1, SIRT1
  The release of triglycerides, any triester of glycerol, from storage within cells or tissues, making them available for metabolism. (Gene Ontology, GO_0006642)
regulation of monocyte extravasation: AGER, CCR2, CD47, JAM3, PLCB1
  Any process that modulates the frequency, rate or extent of monocyte extravasation. (Gene Ontology, GO_2000437)
eosinophil degranulation: CCL3, FCER1A, VAMP2, VAMP7, VAMP8
  The regulated exocytosis of secretory granules containing preformed mediators such as major basic protein, eosinophil peroxidase, and eosinophil cationic protein by an eosinophil. (Gene Ontology, GO_0043308)
disaccharide metabolic process: GAA, IDUA, TREH
  The chemical reactions and pathways involving any disaccharide, sugars composed of two monosaccharide units. (Gene Ontology, GO_0005984)
positive regulation of acylglycerol transport: LPCAT3, PRAP1
regulation of cardiac cell fate specification: SOX17
  Any process that modulates the frequency, rate or extent of cardiac cell fate specification. (Gene Ontology, GO_2000043)
leukotriene A4 metabolic process: ALOX12, ALOX5
  The chemical reactions and pathways involving leukotriene A4. (Gene Ontology, GO_1901751)
alditol biosynthetic process: GOLT1A, PGP
  The chemical reactions and pathways resulting in the formation of alditols, any polyhydric alcohol derived from the acyclic form of a monosaccharide by reduction of its aldehyde or keto group to an alcoholic group. (Gene Ontology, GO_0019401)
maintenance of protein location in membrane: ANK3, CCDC88A
  Any process in which a protein is maintained in a specific location in a membrane, and is prevented from moving elsewhere. (Gene Ontology, GO_0072658)
globus pallidus development: NKX2-1
  The progression of the globus pallidus over time from its initial formation until its mature state. The globus pallidus is one of the basal ganglia involved with control of voluntary movement in the brain. (Gene Ontology, GO_0021759)
diet induced thermogenesis: APPL2, BMP8A, OMA1, SCT, SCTR, SORL1
  The process that results in increased metabolic rate in tissues of an organism. It is triggered by the detection of dietary excess. This process is achieved via signalling in the sympathetic nervous system. (Gene Ontology, GO_0002024)
endomitotic cell cycle: CIB1, PLK3
  A mitotic cell cycle in which chromosomes are replicated and sister chromatids separate, but spindle formation, nuclear membrane breakdown and nuclear division do not occur, resulting in an increased number of chromosomes in the cell. (Gene Ontology, GO_0007113)
skeletal muscle fiber differentiation: KLHL40, SIX4
  The process in which a relatively unspecialized cell acquires specialized features of a skeletal muscle fiber cell. Skeletal muscle fiber differentiation starts with myoblast fusion and the appearance of specific cell markers (this is the cell development step). Then individual skeletal muscle fibers fuse to form bigger myotubes and start to contract. (Gene Ontology, GO_0098528)
negative regulation of aldosterone secretion: KCNK9
positive regulation of catalase activity: SIRT3

Collection: GO Biological Process Annotations 2025
